Chromosome 15
Gallus gallus, miEAA, miRBase Chromosomes mature

microRNAs (39):
- gga-miR-7476-5p
- gga-miR-454-5p
- gga-miR-454-3p
- gga-miR-6673-3p
- gga-miR-12229-5p
- gga-miR-7476-3p
- gga-miR-6635-5p
- gga-miR-1764-3p
- gga-miR-1729-5p
- gga-miR-12226-5p
- gga-miR-1769-3p
- gga-miR-1671
- gga-miR-12227-5p
- gga-miR-12229-3p
- gga-miR-12226-3p
- gga-miR-6648-5p
- gga-miR-1673
- gga-miR-12228-5p
- gga-miR-301a-3p
- gga-miR-1769-5p
- gga-miR-1306-3p
- gga-miR-6650-5p
- gga-miR-1764-5p
- gga-miR-12228-3p
- gga-miR-130a-3p
- gga-miR-130b-3p
- gga-miR-1640
- gga-miR-1625-5p
- gga-miR-6648-3p
- gga-miR-1729-3p
- gga-miR-130b-5p
- gga-miR-1464
- gga-miR-1306-5p
- gga-miR-130a-5p
- gga-miR-12227-3p
- gga-miR-1636
- gga-miR-301a-5p
- gga-miR-762
- gga-miR-1625-3p
